Organism: Danio rerio
Source: Gene Ontology annotations
Aspect: biological process
Evidence codes: IBA biological aspect of ancestor

Genes annotated directly (1):
- stau2 (staufen double-stranded RNA binding protein 2): involved in, IBA

Further genes annotated to more specific terms (1):
pum1

GO term: intracellular mRNA localization
Any process in which mRNA is transported to, or maintained in, a specific location within the cell.
Identifier: GO:0008298
Synonyms: establishment and maintenance of intracellular RNA localization; intracellular mRNA localisation; mRNA localization, intracellular
Parent terms: is a RNA localization
Child terms with annotated genes: intracellular mRNA localization involved in pattern specification process (1)
